Organism: Canis lupus familiaris
Source: Gene Ontology annotations
Aspect: biological process
Evidence codes: IEA electronic annotation

Genes annotated directly (1):
- EARS2 (glutamyl-tRNA synthetase 2, mitochondrial): involved in, IEA

Further genes annotated to more specific terms (6):
- SARS2 (seryl-tRNA synthetase 2, mitochondrial)
- GARS1 (glycyl-tRNA synthetase 1)
- AARS2 (alanyl-tRNA synthetase 2, mitochondrial)
- WARS2
- A0A8I3PSZ3
- DARS2 (aspartyl-tRNA synthetase 2, mitochondrial)

GO term: tRNA aminoacylation for mitochondrial protein translation
The synthesis of aminoacyl tRNA by the formation of an ester bond between the 3'-hydroxyl group of the most 3' adenosine of the tRNA, to be used in ribosome-mediated polypeptide synthesis in a mitochondrion.
Identifier: GO:0070127
Parent terms: is a mitochondrial RNA metabolic process; is a tRNA aminoacylation for protein translation; part of mitochondrial translation
Child terms with annotated genes: mitochondrial alanyl-tRNA aminoacylation (1); mitochondrial asparaginyl-tRNA aminoacylation (1); mitochondrial glycyl-tRNA aminoacylation (1); mitochondrial seryl-tRNA aminoacylation (1); mitochondrial tryptophanyl-tRNA aminoacylation (1); mitochondrial tyrosyl-tRNA aminoacylation (1)
